Disease: rheumatoid arthritis
Species: Mus musculus
Database: Rat Genome Database disease ontology annotations
Description: An arthritis that is an autoimmune disease which attacks healthy cells and tissue located in joint.
Identifier: DOID:7148
Synonyms: atrophic arthritis; RA; rheumatic arthritis or polyarthritis
Parent terms: is a rheumatic disease; is a primary immunodeficiency disease; is a arthritis
Child terms with annotated genes: Sjogren's syndrome (71); adult-onset Still's disease (2); systemic juvenile rheumatoid arthritis (157); Sjögren-Mikulicz Syndrome (1)
Evidence codes: IAGP association of genotype and phenotype; IMP mutant phenotype; ISO sequence orthology

Genes annotated directly (306):
- A2m: ISO from GAD PMID:15118671
- Abcb1a (ATP-binding cassette, sub-family B member 1A): ISO from CTD PMID:20080907
- Abcc2: ISO from CTD PMID:23897011
- Abcc3: ISO from CTD PMID:23897011
- Abcc4: ISO from CTD PMID:23897011
- Abcc5: ISO from CTD PMID:23897011
- Abcg2: ISO from CTD PMID:23897011
- Acan: ISO from CTD PMID:15292528 | disease progression, ISO PMID:16507130
- Ackr3: ISO from CTD PMID:19192274
- Acp5: ISO from ClinVar PMID:28492532
- Adamts4: ISO PMID:11801682
- Adamts5: ISO PMID:11801682
- Adipoq: ISO from CTD PMID:12833524; ISO PMID:21789720
- Adora2a: ISO from CTD PMID:19192274
- Adrb3: ISO PMID:12739037
- Aff3: ISO from CTD PMID:20453842
- Ager: ISO from CTD PMID:16385501; ISO PMID:20541603
- Ahr: ISO from CTD PMID:18617548
- Alox5: ISO from CTD PMID:12833524
- Ang: ISO PMID:12653852
- Ankrd55: ISO from CTD PMID:23143596
- Anxa3: ISO from CTD PMID:22446963
- Apoa4: ISO PMID:20367977
- Arid5b: ISO from CTD PMID:22446963
- Atic (5-aminoimidazole-4-carboxamide ribonucleotide formyltransferase/IMP cyclohydrolase): ISO from CTD PMID:19193698
- Azgp1: ISO PMID:18372237
- B3gnt2: ISO from CTD PMID:22446963
- B3gnt9: ISO from CTD PMID:17379860
- Baiap2l1: ISO from CTD PMID:17568789
- Bcl2a1b: ISO from CTD PMID:19192274
- Bdkrb2: ISO from CTD PMID:12833524
- Bglap: ISO PMID:22447331; ISO PMID:3488088
- Bgn: ISO from CTD PMID:15292528
- Blk (Blk proto-oncogene, Src family tyrosine kinase): ISO from CTD PMID:20453842
- Bmp4: ISO from CTD PMID:20008919
- Bmp6: ISO from CTD PMID:20008919
- Brip1: ISO from ClinVar PMID:16280053
- Btnl2: susceptibility, ISO PMID:23364395
- C3: ISO PMID:7561187
- C4b: ISO PMID:22076784
- Ca1: ISO PMID:12806141
- Ca2 (carbonic anhydrase 2): ISO PMID:12806141
- Cald1: ISO from CTD PMID:15292528
- Casp7: ISO PMID:18785314
- Cast: ISO PMID:7706496
- Cat: ISO from CTD PMID:22450443
- Cav2: ISO from CTD PMID:17379860
- Ccl2: ISO PMID:20056091
- Ccl21a (C-C motif chemokine ligand 21 (serine)): ISO from CTD PMID:18794853
- Ccl22: ISO PMID:19942450
- Ccl8: ISO from CTD PMID:17568789
- Ccn1 (cellular communication network factor 1): ISO from CTD PMID:19192274; ISO PMID:34031328
- Ccn2: ISO from CTD PMID:19192274
- Ccn6: ISO from ClinVar PMID:10471507
- Ccr1: ISO PMID:12860725
- Ccr3: ISO PMID:19017998
- Ccr4: ISO PMID:19942450; ISO PMID:25430645
- Ccr5: resistance, ISO PMID:16541097
- Ccr6: ISO from CTD PMID:20453841
- Cd2: ISO from CTD PMID:23143596
- Cd244a (CD244 molecule A): ISO from ClinVar; ISO from CTD PMID:18794858 | susceptibility, ISO from OMIM
- Cd28: ISO PMID:19075187; ISO from CTD PMID:19898481
- Cd3e: ISO from CTD PMID:12833524
- Cd40: ISO from CTD PMID:18794853; ISO PMID:20498205
- Cd5: ISO from CTD PMID:23143596
- Cd80: ISO PMID:22917707
- Cd83: ISO from CTD PMID:22446963
- Cdk6: ISO from CTD PMID:18794853
- Cebpb: ISO PMID:19248099
- Chi3l1: severity, ISO PMID:10461474
- Chrna7: ISO PMID:31279484
- Chrng: ISO from ClinVar PMID:23261301
- Ciita: ISO from CTD; ISO from OMIM; ISO PMID:19221398; 1 more | susceptibility, ISO PMID:15821736
- Clec12a (C-type lectin domain family 12, member a): ISO from CTD PMID:17568789
- Clec16a: ISO PMID:19221398
- Col1a2: ISO from ClinVar PMID:21520333
- Col2a1: ISO from CTD PMID:27028940
- Col4a1: ISO from ClinVar PMID:25741868
- Col5a2: ISO from ClinVar PMID:28492532
- Coxfa4l2: ISO from CTD PMID:19192274
- Cp (ceruloplasmin): ISO from CTD PMID:26001728
- Crp: ISO from CTD PMID:1568518; ISO PMID:22173958
- Csf2: ISO from CTD PMID:22446963
- Ctla4: ISO from CTD PMID:20453842
- Ctsc: ISO from ClinVar PMID:28492532
- Ctsd: ISO from CTD PMID:12833524
- Cx3cl1: ISO PMID:11465708
- Cxcl10: ISO from CTD PMID:21811993
- Cxcl15: ISO from CTD PMID:17379860
- Cxcl2: ISO from CTD PMID:15292528
- Cxcl5: ISO from CTD PMID:15292528
- Cxcr3: ISO PMID:19017998; ISO from CTD PMID:21811993
- Cxcr4 (C-X-C motif chemokine receptor 4): ISO from CTD PMID:19192274
- Cybb (cytochrome b-245, beta polypeptide): ISO from CTD PMID:24313545
- Ddit4: ISO from CTD PMID:17379860
- Ddx6: ISO from CTD PMID:23143596
- Dhfr: ISO from CTD PMID:23897011
- Dnase1l3: ISO from CTD PMID:23143596
- Dnmt1: severity, ISO PMID:20937307
- Dnmt3b: disease progression, ISO PMID:19777235
- Edn1: treatment, ISO PMID:22249931
- Eln: ISO PMID:12643515
- Eno1: ISO from CTD PMID:19898480
- Epas1: ISO PMID:12823854
- Esco2: ISO PMID:36104638
- Esr2: severity, ISO PMID:21523342
- F2: ISO from CTD PMID:26001728
- Fas: ISO PMID:12148596; ISO PMID:20875116 | susceptibility, ISO PMID:23053964
- Fasl: ISO from CTD PMID:20008919
- Fcgr1: ISO PMID:16670289
- Fcgr4: ISO PMID:15334114; ISO PMID:25154742 | susceptibility, ISO PMID:19019892
- Fkbp5: ISO from CTD PMID:12833524
- Foxo3: ISO PMID:19435720
- Foxp3: ISO from CTD PMID:20476861
- Fpgs: ISO from CTD PMID:23897011
- Gart: ISO from CTD PMID:23897011
- Gata3: ISO from CTD PMID:23143596
- Gc: ISO from CTD PMID:3874814; ISO PMID:9548303
- Gdf5: ISO from CTD PMID:18830904
- Ggh: ISO from CTD PMID:23897011
- Gin1: ISO from CTD PMID:23143596
- Gjb2 (gap junction protein, beta 2): ISO from ClinVar PMID:10376574
- Gprc5a: ISO from CTD PMID:17379860
- Grk2: IAGP PMID:18662895; ISO from CTD PMID:10094932; ISO PMID:10094932
- Grk6: IAGP PMID:18662895; ISO from CTD PMID:10094932; ISO PMID:10094932
- Gsdme: ISO from CTD PMID:17379860
- Gstm1: ISO PMID:16887863 | susceptibility, ISO PMID:15940757; ISO PMID:16870093
- Gstt1: ISO PMID:20597111 | severity, ISO PMID:19473562 | susceptibility, ISO PMID:20401725
- H2-Aa: ISO PMID:11454644; ISO PMID:11482129
- H2-Ab1: ISO PMID:11454644
- H2-Eb1: ISO PMID:11454644; ISO PMID:19117368; ISO from CTD PMID:19898480 | susceptibility, ISO PMID:21246357
- Hapln1: ISO from CTD PMID:17568789
- Hcls1: ISO from CTD PMID:12833524
- Hdac1: ISO from CTD PMID:32289289
- Hfe: ISO PMID:30651232
- Hgf: disease progression, ISO PMID:24387171
- Hif1a: ISO PMID:12823854
- Hnrnpa2b1 (heterogeneous nuclear ribonucleoprotein A2/B1): severity, ISO PMID:18025202
- Hoxd10: ISO from CTD PMID:17568789
- Hoxd11: ISO from CTD PMID:17568789
- Hoxd13: ISO from CTD PMID:17568789
- Hsd11b1 (hydroxysteroid 11-beta dehydrogenase 1): ISO from CTD PMID:19192274
- Hsp90aa1: ISO PMID:21417552 | treatment, ISO PMID:27277474
- Hspa4: ISO PMID:22047640
- Hspa5: ISO PMID:11315915
- Hspa9: ISO PMID:23739258
- Hspb1 (heat shock protein family B (small) member 1): ISO PMID:21417552
- Hspd1: ISO PMID:21417552
- Ifng (interferon gamma): ISO from CTD PMID:22450443; ISO PMID:22660635 | treatment, ISO PMID:1417133
- Igf2: ISO PMID:11247331; ISO PMID:19556211
- Igfbp3: ISO from CTD PMID:17379860
- Ikzf3: ISO from CTD PMID:23143596
- Il10 (interleukin 10): ISO from CTD PMID:22450443 | susceptibility, ISO from OMIM
- Il13: ISO PMID:12051401
- Il17a: ISO PMID:22660635 | treatment, ISO PMID:20926833
- Il18: ISO from CTD PMID:16368150
- Il1a: ISO PMID:11192540 | severity, ISO PMID:8162643
- Il1b: ISO from CTD PMID:12566094; ISO PMID:22414257; ISO PMID:22660635
- Il1rn: IMP PMID:10637275; ISO from CTD PMID:19192274; ISO PMID:19447938
- Il2: ISO PMID:6421522
- Il20: ISO PMID:16947773
- Il21r: IMP PMID:19342640
- Il23a: ISO from CTD PMID:19192274
- Il23r: susceptibility, ISO PMID:18647855
- Il2ra (interleukin 2 receptor, alpha chain): ISO from CTD PMID:20453842
- Il2rb: ISO from CTD PMID:20453842
- Il3 (interleukin 3): ISO PMID:20018070
- Il4ra: severity, ISO PMID:24782180
- Il5: ISO PMID:22293286
- Il6: ISO from CTD PMID:19192274
- Il6ra: ISO from CTD PMID:16729287
- Il6st: IAGP from MouseDO; ISO from CTD PMID:20453842
- Irak1: ISO from CTD PMID:23143596
- Irf5: ISO from CTD PMID:20453842; ISO PMID:29352853; ISO PMID:29379122
- Irf8: ISO from CTD PMID:23143596
- Itga6: ISO from CTD PMID:17379860
- Itgam: ISO from ClinVar PMID:16199547
- Itpa: treatment, ISO PMID:29441893
- Jak2: IMP PMID:21510883
- Kat2b: ISO PMID:36104638
- Kif5a: ISO PMID:21784728; ISO from CTD PMID:23143596 | susceptibility, ISO PMID:23378462
- Kit: ISO from ClinVar PMID:25741868
- Kmt2c (lysine (K)-specific methyltransferase 2C): treatment, ISO PMID:33914205
- Lcn2: ISO from CTD PMID:7554268
- Lhx2: ISO from CTD PMID:17568789
- Lrrk2: ISO PMID:17082220
- Ly96 (lymphocyte antigen 96): ISO from CTD PMID:17379860
- Mab21l2: ISO from CTD PMID:17568789
- Malat1: ISO PMID:31472145
- Man2b1: ISO from ClinVar PMID:28492532
- Marcks: ISO from CTD PMID:19192274
- Mbd2: ISO PMID:20937307
- Mbd4: susceptibility, ISO PMID:20676650
- Mdk: IAGP PMID:15146411
- Mgarp: ISO from CTD PMID:17568789
- Mif: ISO from CTD PMID:16872482
- Mir146: ISO PMID:22660635; ISO PMID:31472145
- Mir23b: ISO PMID:22660635
- Mmel1: ISO from CTD PMID:23143596
- Mmp10: ISO from CTD PMID:19192274
- Mmp12: ISO from CTD PMID:19192274
- Mmp1a (matrix metallopeptidase 1a (interstitial collagenase)): ISO PMID:9972954
- Mmp1b (matrix metallopeptidase 1b (interstitial collagenase)): ISO PMID:9972954
- Mmp2: ISO from CTD PMID:16872482
- Mmp3: ISO PMID:11796404; ISO PMID:7639798 | disease progression, ISO PMID:22314025
- Mmp8 (matrix metallopeptidase 8): ISO PMID:15194590
- Mmp9 (matrix metallopeptidase 9): ISO PMID:16406300
- Mpo: ISO from ClinVar PMID:15108282; ISO from CTD PMID:22450443
- Msh3: ISO from ClinVar PMID:25741868
- mt-Co1: ISO from ClinVar PMID:15647368
- mt-Nd1: ISO PMID:15987486
- Mthfr: ISO from CTD PMID:22104130; ISO PMID:23685257
- Muc1 (mucin 1, transmembrane): ISO PMID:26327779
- Ncf1: ISO from CTD PMID:12833524 | induces, ISO PMID:21275845
- Ncf2: ISO from CTD PMID:12833524; ISO PMID:17897462
- Ncf4: ISO PMID:17897462
- Nfkbie: ISO from CTD PMID:22446963
- Nfkbil1: ISO from CTD; ISO PMID:12509789; ISO from ClinVar PMID:25741868 | susceptibility, ISO from OMIM
- Nlrp3: ISO from ClinVar PMID:11687797
- Nod2: ISO from ClinVar PMID:11385576
- Notch4: ISO PMID:20132067
- Npsr1: ISO PMID:20179762
- Nr3c1: ISO PMID:18448865
- Nr4a3: ISO from CTD PMID:19192274
- Oprm1: susceptibility, ISO PMID:31309790
- Padi4: ISO from ClinVar; ISO from CTD PMID:23143596
- Pdgfb: ISO PMID:1708827
- Pgf (placental growth factor): ISO PMID:19180491
- Pik3r1: ISO PMID:31472145
- Pla2g7: ISO PMID:17326817
- Plaur: ISO PMID:22011479
- Plb1 (phospholipase B1): ISO from CTD PMID:24520335
- Pld4: ISO from CTD PMID:22446963
- Plek: ISO from CTD PMID:12833524
- Pole (polymerase (DNA directed), epsilon): ISO from ClinVar PMID:25741868
- Pon1: ISO from CTD PMID:16055108
- Pou3f1: ISO from CTD PMID:23143596
- Prdm1: ISO from CTD PMID:19898481
- Prkcq: ISO from CTD PMID:18794853
- Prx: ISO from ClinVar PMID:28492532
- Ptgs1: ISO from CTD PMID:15167967
- Ptgs2: ISO from CTD PMID:11978490; ISO PMID:21905970
- Ptk2: ISO from CTD PMID:12833524
- Ptpn2: ISO from CTD PMID:22446963
- Ptpn22: ISO PMID:15208781; ISO from CTD PMID:19898480; ISO PMID:21279993
- Ptprc: ISO from CTD PMID:20453842
- Pxk (PX domain containing serine/threonine kinase): ISO from CTD PMID:20453842
- Rab8a: ISO from CTD PMID:12833524
- Rap2a: ISO from CTD PMID:12833524
- Rasgrp1: ISO from CTD PMID:23143596
- Rbpj: ISO from CTD PMID:20453842
- Rcan1: ISO from CTD PMID:23143596
- Rel: ISO from CTD PMID:19503088
- Rgmb: ISO from CTD PMID:17568789
- Runx1: ISO PMID:20018071; ISO from CTD PMID:23143596
- Runx2: ISO from CTD PMID:20008919
- Ryr1: ISO from ClinVar PMID:25741868
- Scn11a: ISO from ClinVar PMID:28492532
- Scn4a: ISO from ClinVar PMID:1310898
- Scn9a: ISO from ClinVar PMID:28492532
- Sema3c: ISO PMID:15077297
- Slc11a1: ISO PMID:10719815; ISO from CTD PMID:16597321 | severity, ISO PMID:12135431
- Slc22a4: ISO from CTD; ISO from ClinVar PMID:25741868 | susceptibility, ISO from OMIM
- Slc25a12 (solute carrier family 25 (mitochondrial carrier, Aralar), member 12): ISO from CTD PMID:12833524
- Sms: ISO from CTD PMID:19192274
- Snhg14: ISO from CTD PMID:34529319
- Sod2: ISO from CTD PMID:12833524
- Spp1: ISO PMID:15761492
- Spred2: ISO from CTD PMID:20453842
- St6galnac5: ISO from CTD PMID:17379860
- Stat1: ISO from CTD PMID:12833524
- Stat3 (signal transducer and activator of transcription 3): ISO PMID:22591296
- Stat4: ISO from CTD PMID:20453842
- Stk11: ISO from ClinVar PMID:25741868
- Sts: ISO from CTD PMID:19192274
- Tab2: ISO PMID:22660635
- Tab3: ISO PMID:22660635
- Tagap: ISO from CTD PMID:20453842
- Tap2: ISO PMID:9645419
- Tfpi2 (tissue factor pathway inhibitor 2): ISO from CTD PMID:15292528
- Thbd: ISO PMID:15700117
- Tle3: ISO from CTD PMID:23143596
- Tlk2: ISO from ClinVar PMID:28492532
- Tlr1 (toll-like receptor 1): ISO from ClinVar PMID:32594150
- Tlr2: ISO from CTD PMID:19192274
- Tmpo: ISO from CTD PMID:12833524
- Tnf: IAGP from MouseDO; ISO from CTD PMID:12566094; ISO PMID:22660635 | treatment, ISO PMID:12563673; ISO PMID:25311255
- Tnfaip2: ISO from CTD PMID:19192274
- Tnfaip3: ISO from CTD PMID:18794853
- Tnfrsf11b: ISO from CTD PMID:23333834
- Tnfrsf14 (tumor necrosis factor receptor superfamily, member 14 (herpesvirus entry mediator)): ISO from CTD PMID:20453842
- Tnfrsf1a: treatment, ISO PMID:25311255
- Tnfsf14: ISO from CTD PMID:20008919
- Traf1: ISO from CTD PMID:18794853
- Traf6: ISO from CTD PMID:20453842
- Trem1: treatment, ISO PMID:27049384
- Tsc2: ISO from ClinVar PMID:25741868
- Txndc5: ISO from CTD PMID:23326410
- Txnip: ISO from CTD PMID:19192274
- Tyk2: ISO from CTD PMID:23143596
- Tyms: treatment, ISO PMID:22763757
- Tyrobp: treatment, ISO PMID:27049384
- Vdr: ISO PMID:21820934
- Vegfa (vascular endothelial growth factor A): ISO from CTD PMID:16368150 | disease progression, ISO PMID:24387171
- Vim: ISO PMID:21792832
- Whrn (whirlin): ISO from ClinVar PMID:21569298

Genes annotated directly: IAGP from MouseDO (4):
Mmp14, Dnase2a, Zfp36, Zap70

Genes annotated directly: ISO from ClinVar (5):
Ash1l, Chmp2b, Hnrnpu, Padi2, Supt20

Shown not to apply (8):
- Ptpn22 : no association, ISO PMID:21467606
- Ccr5 : no association, ISO PMID:17565662
- Grk5 (G protein-coupled receptor kinase 5): no association, IAGP PMID:18662895; ISO PMID:10094932
- Ciita : no association, ISO PMID:16426246
- Vdr : no association, ISO PMID:21820934
- Runx1 : no association, ISO PMID:16821265; ISO PMID:18087673; ISO PMID:18328148
- Tnf : no association, ISO PMID:25311255
- Mbd4 : no association, ISO PMID:22505706

Further genes annotated to more specific terms (169):
Acp3, Acrbp, Adcy7, Aire, Akap19, Alox12, Ankrd9, Aopep, Apoe, Aqp9, Areg, Asap1, Avl9, B4galt5, Bdnf, Bend2, Bltp3b, Bst2, Btg1, Btg3, C8b, C9orf72, Camsap1, Ccr7, Cd14,
Cd40lg, Cd8b1, Clu, Cmtm2b, Crem, Cttn, Cxcl1, Cxcl3, Cxcr2, Cyp19a1, Cyp1a1, Dapk1, Ddit3, Ddx3x, Dgkq, Dusp1, Dusp2, Dusp4, Dysf, E2f1, Egf, Egr1, Elf2, Etnk1, Etv6,
Fam20a, Faxdc2, Fbn1, Fchsd2, Fos, Fosb, Fosl2, Foxp1, Gadd45a, Gdnf, Gmpr, Gng11, Gp1bb, Gtf2i, H2ac13, H2bc8, Hbegf, Herpud2, Hmox1, Hnrnph1, Icam1, Id3, Ido1, Igf1r, Il12a,
Il4, Irak1bp1, Itga2b, Itgb5, Itsn2, Jmjd1c, Jun, Kat6b, Kcnj15, Kdm4c, Kif11, Klf4, Kras, Lacc1, Lilra5, Lpp, Lta, Mad1l1, Maff, Maml2, Map2, Map3k14, Mapk1, Mbl2, Mex3c,
Mir22hg, Ms4a4a, Msn, Mtss1, Muc16, Muc19, Muc5ac, Myzap, Ndel1, Neat1, Nefl, Nfkbia, Nr4a2, Nrg1, Olr1, Osm, Pacsin2, Pcyt1b, Per1, Pgm5, Phip, Pik3ca, Plk2, Plod2, Pros1,
Pttg1, R3hdm2, Rasgef1b, Rbm47, Reg1, Rere, Rhobtb1, Rnf103, Rorc, Satb1, Selp, Sh2d2a, Sh3bgrl2, Sik1, Sipa1l1, Slc22a16, Slc26a2, Slc2a3, Smad3, St14, Stab1, Stim1, Tcf7l2, Tfdp1, Tfpi,
Tgfb1, Thbs1, Tnfaip6, Tnfaip8, Tnfrsf13b, Tnfsf13b, Tnik, Tnip1, Traf3ip2, Treml1, Ttll5, Tubb2a, Ube2e1, Ube3c, Vip, Wasf3, Wwox, Zfand3, Zfc3h1
